Organism: Homo sapiens
Source: miEAA, GO Annotations indirect mature

microRNAs (1):
- hsa-miR-7-5p

microRNA set: egg coat (GO:0035805)
